Organism: Homo sapiens
Source: Harmonizome dataset HPO Gene-Disease Associations
Set type: phenotype
Association: gene-phenotype associations by mapping disease genes to disease phenotypes
Measurement: association by data aggregation

Genes (12):
COX7B, DST, EDA, FLNA, ITCH, MBD5, MEF2C, NSUN2, PTF1A, RECQL4, SHANK3, ZBTB24

Gene list: short chin
Decreased vertical distance from the vermilion border of the lower lip to the inferior-most point of the chin. (Human Phenotype Ontology, HP_0000331)
Link: http://compbio.charite.de/hpoweb/showterm?id=HP:0000331
